Phenotype: midgut
Species: Drosophila melanogaster
Database: FlyBase phenotype annotations (phenotypic class, or the anatomical structure affected)
Description: The part of the alimentary canal extending posteriorly from the proventriculus to close to the point where the Malpighian tubes are attached and where the hindgut starts. It is predominantly derived from the endoderm and it is lined by the peritrophic membrane.
Identifier: FBbt:00005383
Synonyms: ventriculus
Parent terms: is a multi-tissue structure; is a gut section
Child terms with annotated genes: embryonic/larval midgut (111); adult midgut (134); peritrophic membrane (3); middle midgut (12); midgut epithelium (117); midgut muscle cell (7)

Genes whose perturbation gives this phenotype (16):
- Alk (Anaplastic lymphoma kinase): Alk<ts> PMID:22949158
- dve (defective proventriculus): dve<01738> PMID:21376808
- Hinfp (Histone H4 transcription factor): Hinfp<2> (pupal stage) PMID:34620709
- Keap1 (Keap1): Keap1<EY5> (adult stage, somatic clone) PMID:25166757
- kis (kismet): kis<LM27> PMID:38902926
- Pink1 (PTEN-induced putative kinase 1): Pink1<B9> (prepupal stage, somatic clone) PMID:27575041
- Pngl (PNGase-like): Pngl<ex14> (larval stage) PMID:28826503
- Ptp52F (Protein tyrosine phosphatase 52F): Ptp52F<18.3> (prepupal stage) PMID:24550005; Ptp52F<8.10.3> (prepupal stage) PMID:24550005
- Ret (Ret oncogene): Ret<LM1> (larval stage) PMID:29361562
- Rox8 (Rox8): Rox8<KO> PMID:33203680
- srp (serpent): srp<2> PMID:22252491
- trx (trithorax): trx<E2> PMID:33724181
- tud (tudor): tud<1> PMID:36984780
- Ubqn (Ubiquilin): Ubqn<1> (prepupal stage P4) PMID:30804504
- Vps13D (Vacuolar protein sorting 13D): Vps13D<ΔUBA> (pupal stage) PMID:29307555; Vps13D<MI11101> (pupal stage, somatic clone) PMID:29307555
- Xbp1 (X box binding protein-1): Xbp1<k13803> (adult stage, somatic clone) PMID:25166757

Further genes annotated to more specific terms (223):
Pvr, Atg8a, RpS3, raw, bin, CkIalpha, sav, Tnks, Pvf2, if, rhea, FoxK, HLH54F, Ca-alpha1D, bun, Mad, Gmd, HDAC6, Egfr, Diedel, Myo31DF, mir-bft, Med, rib, tkv,
tor, wts, mew, H, ebd1, AGO2, Sulf1, Syx1A, Der-1, pie, Uvrag, ft, ida, bly, betaTub60D, Su(H), gbb, Mtmr6, Burs, hop, rk, mod, PGRP-SD, Ifrd1, Hr96,
scb, key, Pxn, sax, Mtp, hh, CG6420, Dronc, GATAe, Hand, kst, dind, BubR1, Diap1, zip, pit, Nopp140, br, Chpf, da, hoka, Madm, corto, P5CDh1, Eip75B,
Nazo, lin-28, vig2, fog, puc, mib2, Mmp2, beta-Spec, gig, Oatp74D, Tsc1, l(1)air16, Phb2, hpo, Myc, l(2)gl, Delta, ripp, ovo, Usp12-46, La, Rel, alpha-Spec, mesh, Pex5,
mGluR, Targ, spo, pHCl-2, shd, Myo61F, CG32547, BRWD3, lab, Axn, Mef2, Acbp6, vn, Gp93, Lam, upd3, mtd, Gfat2, dor, mys, dpp, CG14435, Src42A, rept, Atg9,
Dad, mei-41, sxc, yki, CG12744, Hem, PGRP-LB, Eip93F, usp, LanA, ct, chic, dib, bap, Kr, fkh, Atg101, sisA, cad, mxc, aux, e(y)3, Phb1, N, Sox100B,
Sara, sad, Wee1, Ilk, Tsp2A, Col4a1, ecd, pygo, abd-A, CG9062, SH3PX1, rumi, Atg2, bmm, Loxl2, Cat, shn, AMPKalpha, Snx16, scny, neur, tin, nej, mir-34, AkhR,
TER94, csw, Myt1, trr, egh, cgd, sqh, Dredd, dsh, Ogg1, brm, Sap-r, Vha16-1, emc, mir-958, PXo, Nrg, EMC1, put, fs(1)MY18, Sox21a, arr, vig, PGRP-LC, sina,
EMC3, Rnf146, bbg, Rok, Tao, drd, Ras85D, cic, wg, Cip4, Chsy, Trf2, phyl, Raf, spen, Atg16, Ets21C, PEK, pnt, dom, Apc, EcR, hkb
